# regulation of retrograde trans-synaptic signaling by endocanabinoid

Organism: Homo sapiens
Source: SynGO

Annotated genes (2):
- ABHD6 (abhydrolase domain containing 6, acylglycerol lipase): PMID 20657592 (intacttissue, cultneuron, nonneuron, field, radioisotope, antagonist)
- PLCB1 (phospholipase C beta 1): PMID 15664177 (cultneuron, generic, knockout)

GO term: GO:0099178
